Relations of Homo sapiens ARF1 in curated interaction databases, through Pathway Commons

ARF1 interacts with AAR2 (BioGRID) [PMID 28515276]; ACADM (BioGRID) [PMID 26344197]; AGAP1 (BioGRID) [PMID 16332543, 22453919]; AGAP2 (BioGRID) [PMID 22453919]; AGPAT2 (HPRD) [PMID 15107860]; AGR2 (BioGRID) [PMID 30575818]; AHSA1 (BioGRID) [PMID 26344197]; AKAP1 (BioGRID) [PMID 34079125]; AP1B1 (IntAct/BioGRID/HPRD) [PMID 11926829, 23415225]; AP1G1 (BioGRID/HPRD) [PMID 11926829]; AP1S3 (IntAct) [PMID 23415225]; AP3B1 (BioGRID/HPRD) [PMID 11926829, 15469849]; AP3D1 (BioGRID/HPRD) [PMID 11926829, 35844135]; AP3S2 (BioGRID) [PMID 11926829]; AP4E1 (BioGRID/HPRD) [PMID 11707398, 35844135]; AP4M1 (BioGRID/HPRD) [PMID 11707398, 35844135]; ARCN1 (BioGRID) [PMID 35844135]; ARF3 (BioGRID) [PMID 22939629, 35271311]; ARF4 (BioGRID) [PMID 26344197, 33961781]; ARF5 (BioGRID) [PMID 26344197, 33961781]; ARF6 (BioGRID) [PMID 34079125]; ARFGAP1 (BioGRID/HPRD) [PMID 9733781, 16332543, 19020038, 26344197]; ARFGAP2 (BioGRID) [PMID 26344197, 35844135]; ARFGAP3 (BioGRID) [PMID 26344197, 35844135]; ARFIP1 (IntAct/BioGRID/HPRD) [PMID 9038142, 22981988, 35844135].
ARF1 interacts with ARFIP2 (BIND/IntAct/BioGRID/HPRD) [PMID 9038142, 10623590, 31467278, 35271311, 35844135]; ARHGAP21 (IntAct/HPRD) [PMID 15793564, 17347647]; ARHGAP31 (IntAct/BioGRID) [PMID 32203420]; ARHGAP36 (BioGRID) [PMID 32203420]; ASAP1 (BioGRID/HPRD) [PMID 16223492, 16332543]; ASAP2 (HPRD) [PMID 10749932]; ATF2 (IntAct/BioGRID) [PMID 22304920]; ATP5F1C (BioGRID) [PMID 35844135]; B3GAT1 (BioGRID) [PMID 34079125]; BAG1 (BioGRID) [PMID 34428256]; BIRC3 (BioGRID) [PMID 30948266]; BMI1 (IntAct) [PMID 34316702]; C11orf52 (BioGRID) [PMID 34079125]; CALCOCO2 (BioGRID) [PMID 33545068]; CCDC8 (DIP) [PMID 21572988]; CCT2 (DIP) [PMID 21572988]; CCT3 (DIP/BioGRID) [PMID 21572988, 26344197]; CCT6A (DIP/BioGRID) [PMID 21572988, 26344197]; CCT6B (DIP) [PMID 21572988]; CCT7 (DIP) [PMID 21572988]; CDC73 (BioGRID) [PMID 27462432]; CDK2 (BioGRID) [PMID 21319273]; CFTR (IntAct) [PMID 36012204]; CHMP4B (BioGRID) [PMID 31586073]; CHMP4C (BioGRID) [PMID 31586073].
ARF1 interacts with CHRM3 (BioGRID/HPRD) [PMID 12799371]; CKAP4 (BioGRID) [PMID 34079125]; CLINT1 (BioGRID) [PMID 35844135]; COPB1 (BioGRID/HPRD) [PMID 10720466, 10921873, 15202998, 16332543, 35844135]; COPE (BioGRID/HPRD) [PMID 10921873]; COPG1 (BioGRID/HPRD) [PMID 10720466]; COQ2 (IntAct/BioGRID) [PMID 29128334]; COX15 (IntAct/BioGRID) [PMID 29128334]; CTNNB1 (BioGRID) [PMID 27684187]; CUL1 (DIP) [PMID 21572988]; CUL2 (DIP) [PMID 21572988]; CUL7 (DIP/BioGRID) [PMID 21572988, 24711643]; CXADR (BioGRID) [PMID 34079125]; CYTH1 (HPRD) [PMID 9756891]; CYTH2 (IntAct/DIP/BioGRID/HPRD) [PMID 9417041, 10198630, 14654833, 17563369]; DENND1A (BioGRID) [PMID 33443570]; DENND1B (BioGRID) [PMID 33443570]; DIRAS3 (BioGRID) [PMID 34079125]; DLD (IntAct/BioGRID) [PMID 29128334]; DNM1L (IntAct/BioGRID) [PMID 29128334]; DPF2 (BioGRID) [PMID 28533407]; DUSP22 (BioGRID) [PMID 27432908]; DUX4 (IntAct/BioGRID) [PMID 26816005]; EEF1G (IntAct/BioGRID/HPRD) [PMID 16169070]; EIF2B1 (BioGRID) [PMID 26344197].
ARF1 interacts with ELOVL5 (BioGRID) [PMID 34079125]; EMD (BioGRID) [PMID 34079125]; ERBB2 (IntAct/BioGRID) [PMID 31980649]; ERGIC1 (BioGRID) [PMID 34079125]; ETFA (BioGRID) [PMID 26344197]; FBXO6 (BioGRID) [PMID 22268729]; FBXW8 (IntAct/DIP) [PMID 21572988]; FGD5 (IntAct/BioGRID) [PMID 32203420]; FN1 (BioGRID) [PMID 35844135]; GABARAPL1 (IntAct) [PMID 20562859]; GALE (BioGRID) [PMID 26344197]; GGA1 (IntAct/BioGRID/HPRD) [PMID 10747089, 11950392, 12636914, 12679809, 15143060, 21198641]; GGA2 (IntAct/BioGRID/HPRD) [PMID 10747089, 11950392]; GGA3 (IntAct/BioGRID) [PMID 10747089, 11301005, 11950392, 28100775]; GJA1 (BioGRID) [PMID 34079125]; GJD3 (BioGRID) [PMID 34079125]; GLP1R (BioGRID) [PMID 25044020]; GLRX5 (BioGRID) [PMID 26344197]; GOLGA5 (BioGRID) [PMID 35844135]; GOLGB1 (BioGRID) [PMID 35844135]; GORAB (BioGRID) [PMID 30631079]; GOSR2 (HPRD) [PMID 15781476]; GRK5 (BioGRID) [PMID 22952844]; HDLBP (BioGRID) [PMID 36244648]; HERC1 (BioGRID) [PMID 8861955].
ARF1 interacts with HMGB1 (IntAct/BioGRID) [PMID 32203420]; HMGN2 (BioGRID) [PMID 35844135]; HNRNPK (IntAct) [PMID 16518874]; HOOK1 (BioGRID) [PMID 28718761]; HOOK2 (IntAct) [PMID 34882091]; HRNR (BioGRID) [PMID 35844135]; HSD17B11 (BioGRID) [PMID 34079125]; HSD3B7 (BioGRID) [PMID 34079125]; HTR2A (BioGRID) [PMID 14573774, 16545942]; HUWE1 (BioGRID) [PMID 25147182]; IGF2R (BioGRID) [PMID 35844135]; IMPDH2 (BioGRID) [PMID 34079125]; INSR (BIND/HPRD) [PMID 9197239]; ITGA4 (BioGRID) [PMID 22623428]; JUN (IntAct) [PMID 25609649]; KDELR1 (IntAct/BioGRID/HPRD) [PMID 11703931]; KIAA0319L (BioGRID) [PMID 35844135]; KRAS (IntAct/BioGRID) [PMID 27684187, 30194290, 34079125]; KRT1 (BioGRID) [PMID 35844135]; KRT10 (BioGRID) [PMID 35844135]; KRT14 (BioGRID) [PMID 35844135]; KRT16 (BioGRID) [PMID 35844135]; LAMP2 (BioGRID) [PMID 34079125]; LAMP3 (BioGRID) [PMID 34079125]; LAMTOR1 (BioGRID) [PMID 34079125, 35844135].
ARF1 interacts with LDHA (BioGRID) [PMID 26344197]; LDHAL6A (BioGRID) [PMID 26344197]; LDHAL6B (BioGRID) [PMID 26344197]; LDHB (BioGRID) [PMID 26344197]; LDHC (BioGRID) [PMID 26344197]; LNPK (BioGRID) [PMID 34079125]; LRIF1 (IntAct) [PMID 23542155]; LRRC59 (BioGRID) [PMID 34079125]; LRRK2 (IntAct) [PMID 24687852]; LYN (BioGRID) [PMID 34079125]; MAPT (IntAct) [PMID 35063084]; MARCKS (BioGRID) [PMID 34079125]; MCCC1 (BioGRID) [PMID 35844135]; MDM4 (HPRD) [PMID 11297540]; MICAL1 (IntAct) [PMID 9819391]; MKRN2 (BioGRID) [PMID 32460013]; MMS19 (BioGRID) [PMID 22678362]; MTOR (BioGRID) [PMID 35973513]; MYC (IntAct) [PMID 17289033]; N4BP2L2 (HPRD) [PMID 10747089]; NCS1 (IntAct) [PMID 16470652]; NEDD8-MDP1 (BioGRID) [PMID 33961781]; NOA1 (IntAct/BioGRID/HPRD) [PMID 16169070]; NPM1 (HPRD) [PMID 14636574]; NRAS (IntAct/BioGRID) [PMID 30194290].
ARF1 interacts with OAS3 (BioGRID) [PMID 35831314]; OBSL1 (DIP) [PMID 21572988]; OPRM1 (BioGRID) [PMID 12519790]; OSBPL10 (BioGRID) [PMID 35844135]; OVOL2 (BioGRID) [PMID 35896951]; PAICS (BioGRID) [PMID 26344197]; PANX1 (BioGRID) [PMID 34079125]; PARD3 (BioGRID) [PMID 35844135]; PARK7 (IntAct/BioGRID) [PMID 29128334]; PDCD5 (DIP) [PMID 21572988]; PDXDC1 (BioGRID) [PMID 35844135]; PEX3 (BioGRID) [PMID 34079125]; PFDN5 (DIP) [PMID 21572988]; PI4KB (BioGRID) [PMID 35844135]; PICK1 (BIND/HPRD) [PMID 10623590]; PINK1 (BioGRID) [PMID 31300519]; PIP5K1A (HPRD) [PMID 10747863]; PKHD1 (BioGRID) [PMID 35844135]; PLA2G6 (BioGRID) [PMID 20881058]; PLD1 (BioGRID/HPRD) [PMID 9688545, 26344197, 35844135]; PLD2 (BioGRID/HPRD) [PMID 10801846, 11373276, 12519790]; PLEKHA4 (BioGRID) [PMID 31091453]; PLEKHA8 (BioGRID) [PMID 15107860]; PLEKHG4 (IntAct/BioGRID) [PMID 32203420]; PLEKHG6 (BioGRID) [PMID 32203420].
ARF1 interacts with PLIN2 (HPRD) [PMID 15336557]; PPP2R3A (BioGRID) [PMID 35844135]; PRKACB (BioGRID) [PMID 26344197]; PRKCH (BioGRID) [PMID 35844135]; PRNP (BioGRID) [PMID 25896910]; PTBP1 (BioGRID) [PMID 35831314]; PTPN1 (BioGRID) [PMID 27432908]; PTPN18 (BioGRID) [PMID 27432908]; PXN (BioGRID) [PMID 16332543]; RAB11A (BioGRID) [PMID 26344197, 34079125]; RAB11B (BioGRID) [PMID 26344197]; RAB1A (BioGRID) [PMID 26344197]; RAB1B (BioGRID) [PMID 26344197]; RAB21 (BioGRID) [PMID 35844135]; RAB2A (BioGRID) [PMID 26344197, 34079125]; RAB35 (BioGRID) [PMID 34079125]; RAB3B (BioGRID) [PMID 34079125]; RAB4A (BioGRID) [PMID 34079125, 37232246]; RAB5A (BioGRID) [PMID 26344197]; RAB5B (BioGRID) [PMID 26344197]; RAB5C (BioGRID) [PMID 26344197, 34079125]; RAB6A (BioGRID) [PMID 26344197]; RAB6B (BioGRID) [PMID 26344197]; RAB8A (IntAct) [PMID 26824392]; RAB9A (BioGRID) [PMID 34079125].
ARF1 interacts with RAD52 (IntAct) [PMID 19338310]; RAF1 (BioGRID) [PMID 36244648]; RALA (BioGRID/HPRD) [PMID 9688545, 12509462]; RBM39 (BioGRID) [PMID 28302793]; RECQL4 (BioGRID) [PMID 29229926]; RHOB (BioGRID) [PMID 34079125]; RICTOR (BioGRID) [PMID 35973513]; RPL18 (BioGRID) [PMID 35844135]; RPL18A (BioGRID) [PMID 35844135]; RPL3 (BioGRID) [PMID 35844135]; RPL4 (BioGRID) [PMID 35844135]; RPL7 (BioGRID) [PMID 35844135]; RPL9 (BioGRID) [PMID 35844135]; RPL9P7 (BioGRID) [PMID 35844135]; RPL9P8 (BioGRID) [PMID 35844135]; RPN1 (BioGRID) [PMID 34079125]; RPN2 (BioGRID) [PMID 34079125]; RPS11 (BioGRID) [PMID 35844135]; RPS16 (BioGRID) [PMID 35844135]; RPS6 (BioGRID) [PMID 35844135]; SAR1A (BioGRID) [PMID 26344197]; SCYL1 (BioGRID) [PMID 30631079]; SEC61B (BioGRID) [PMID 34079125]; SEC62 (BioGRID) [PMID 34079125]; SEPTIN5 (IntAct) [PMID 30610939].
ARF1 interacts with SERPINE1 (BioGRID) [PMID 35831314]; SINHCAF (BioGRID) [PMID 22865885]; SKP1 (DIP) [PMID 21572988]; SLC38A1 (BioGRID) [PMID 35844135]; SLC7A5 (BioGRID) [PMID 35844135]; SNAP25 (IntAct) [PMID 30610939]; SOAT1 (IntAct/BioGRID) [PMID 29128334]; SPAG9 (IntAct) [PMID 19644450]; SSR1 (BioGRID) [PMID 34079125]; STAU1 (BIND) [PMID 15680326]; STIM1 (BioGRID) [PMID 34079125]; STK4 (IntAct) [PMID 23386615]; STX4 (BioGRID) [PMID 34079125]; STX7 (BioGRID) [PMID 34079125]; TAF1 (BIND) [PMID 12808131]; TBC1D22B (BioGRID) [PMID 35844135]; TET2 (BioGRID) [PMID 29735542]; TMED10 (HPRD) [PMID 11726511]; TMED2 (IntAct/HPRD) [PMID 11703931]; TMEM106A (IntAct/BioGRID) [PMID 21988832]; TMEM263 (BioGRID) [PMID 35844135]; TMF1 (BioGRID) [PMID 35844135]; TMPO (BioGRID) [PMID 34079125]; TMT1A (BioGRID) [PMID 34079125]; TRIM67 (BioGRID) [PMID 36215168].
ARF1 interacts with TRIP11 (BioGRID) [PMID 35844135]; TRIP13 (DIP) [PMID 21572988]; TRPV2 (IntAct) [PMID 29719613]; TUFM (BioGRID) [PMID 26344197]; UBC (BioGRID) [PMID 16196087]; UNC50 (IntAct) [PMID 17853888]; UNK (BioGRID) [PMID 25737280]; USP39 (BioGRID) [PMID 26344197]; VBP1 (DIP) [PMID 21572988]; VCAM1 (IntAct/BioGRID) [PMID 19738201]; VDAC1 (IntAct/BioGRID) [PMID 29128334]; VIRMA (BioGRID) [PMID 29507755]; WBP11 (IntAct/BioGRID/HPRD) [PMID 16169070]; WWOX (BioGRID) [PMID 30619736]; WWP2 (BioGRID) [PMID 25071155]; ZC3H7A (BioGRID) [PMID 30995489]; ZFPL1 (BioGRID) [PMID 34079125].
ARF1 is in a complex with ARFIP2 (CORUM) [PMID 26507660]; ARL1 (CORUM) [PMID 26507660]; PKD2 (CORUM) [PMID 26507660].